Organism: Canis lupus familiaris
Source: Gene Ontology annotations
Aspect: biological process
Evidence codes: IBA biological aspect of ancestor; IEA electronic annotation; ISS sequence or structural similarity

Genes annotated directly (2):
- CEP97 (centrosomal protein 97): involved in, IBA; IEA
- GDI2 (GDP dissociation inhibitor 2): involved in, ISS

Genes annotated directly: involved in, IEA (14):
CCP110 EVI5L LIMA1 LPAR1 LUZP1 MARCHF7 MPHOSPH9 ODF2L TBC1D30 TBC1D7 TESK1 TRIM32 WDR44 YAP1

Further genes annotated to more specific terms (2):
KATNIP, RAB10

GO term: negative regulation of cilium assembly
Any process that stops, prevents or reduces the frequency, rate or extent of cilium assembly.
Identifier: GO:1902018
Synonyms: down regulation of ciliogenesis; down regulation of cilium assembly; down-regulation of ciliogenesis; down-regulation of cilium assembly; downregulation of ciliogenesis; downregulation of cilium assembly
Parent terms: is a negative regulation of plasma membrane bounded cell projection assembly; is a regulation of cilium assembly; is a negative regulation of organelle assembly
Regulates: negatively regulates cilium assembly
Child terms with annotated genes: negative regulation of motile cilium assembly (2)
